Organism: Caenorhabditis elegans
Source: WormBase phenotype annotations

Genes whose perturbation gives this phenotype (6):
- bus-8B (Alpha-1,3/1,6-mannosyltransferase ALG2): (allele) WBPaper00031667
- cwn-2 (Protein Wnt-2): (allele) WBPaper00035405
- kal-1 (WAP-type 'four-disulfide core): (allele) WB:WBVar00145442
- mlt-10 (Molting protein mlt-10): (allele) WBPaper00036066
- nhr-40 (Nuclear hormone receptor family member nhr-40): (RNAi) WBPaper00028428
- zen-4 (Kinesin-like protein): (allele) WBPaper00024189

Further genes annotated to more specific terms (42):
- aph-1 (Gamma-secretase subunit aph-1)
- aps-1 (AP complex subunit sigma)
- arx-1 (Actin-related protein 3)
- arx-3 (Actin-related protein 2/3 complex subunit)
- bltp-3B (Chorein N-terminal domain-containing protein)
- C28A5.t2 (tRNA-Arg)
- ceh-43 (Homeobox domain-containing protein;Homeobox protein ceh-43)
- che-2 (WD_REPEATS_REGION domain-containing protein)
- che-3 (Cytoplasmic dynein 2 heavy chain 1)
- daf-6 (SSD domain-containing protein)
- die-1 (C2H2-type domain-containing protein)
- dig-1 (Mesocentin)
- egg-6 (Leucine-rich repeat-containing protein egg-6)
- egl-38 (Paired box protein 5 homolog)
- elt-1 (GATA-type domain-containing protein;Transcription factor elt-1)
- gapr-1 (Rho-GAP domain-containing protein)
- grh-1 (GRHL1/CP2 C-terminal domain-containing protein;Grainyhead-like protein 1 homolog;Grh/CP2 DB domain-containing protein)
- K07E12.10
- lag-1 (Suppressor of hairless protein homolog)
- let-19 (Mediator of RNA polymerase II transcription subunit 13)
- let-4 (Leucine-rich repeat-containing protein let-4)
- let-413 (PDZ domain-containing protein;Protein Scribble homolog let-413)
- lin-26 (Transcription factor lin-26)
- mdf-2 (HORMA domain-containing protein;Mitotic spindle assembly checkpoint protein MAD2A)
- mec-1 (BPTI/Kunitz inhibitor domain-containing protein;CRE-MEC-1 protein;Papilin)
- mlc-4 (Myosin regulatory light chain)
- mom-2 (Protein mom-2)
- mon-2 (Monensin-resistant homolog 2)
- nuaf-7 (Protein arginine methyltransferase NDUFAF7 homolog, mitochondrial)
- pad-1 (Protein pad-1)
- pal-1 (Homeobox protein pal-1)
- pha-4 (Defective pharyngeal development protein 4)
- pop-1 (Protein pop-1)
- snx-1 (PX domain-containing protein)
- snx-3 (Sorting nexin-3)
- T16H12.9 (uncharacterized protein)
- tat-5 (Phospholipid-transporting ATPase;putative phospholipid-transporting ATPase tat-5)
- tbc-3 (Rab-GAP TBC domain-containing protein)
- ulp-2 (Ubiquitin-like protease 2;Ubiquitin-like protease family profile domain-containing protein)
- vps-26 (Vacuolar protein sorting-associated protein 26)
- vps-29 (Vacuolar protein sorting-associated protein 29)
- vps-35 (Vacuolar protein sorting-associated protein 35)

Phenotype: epithelial cell morphology variant
Any variation in the morphological appearance of epithelial cells compared to control animals.
Identifier: WBPhenotype:0000899
Parent terms: is a cell type morphology variant
Child terms with annotated genes: excretory duct cell morphology variant (5); neuronal sheath cell morphology variant (6); seam cell morphology variant (32)
